Organism: Homo sapiens
Source: ChEA3, ReMap ChIP-seq library
Content: genes near the strongest ChIP-seq peaks of the factor, merged over experiments

Putative targets (1454):
CIRBP, MIDN, ATP5F1D, CIRBP-AS1, CBARP, FAM174C, MIR661, CXXC5-AS1, CXXC5, MIR5684, JUNB, CRACR2B, IER2, STX10, CD151, PNPLA2, FKBP2, MALAT1, PPP1R14B, RHOF, NEAT1, VEGFB, LINC01089, ARID3A, MIR23A,
MIR27A, SETD1B, MIR24-2, SNORA52, HOXB3, HOXB6, MIR4530, PLEKHG2, PLCB3, DNAJC4, NANOS3, PIDD1, RPLP2, HOXB5, ZFP36, KISS1R, TRPT1, POLR2L, SLC16A3, NUDT22, PLEC, TSPAN4, TNRC18, MIR4492, HOXB8,
EFNA2, MIR6787, MKNK2, SMAD7, PRDX2, LAMA5, R3HDM4, FBXL16, HOXB4, MIR10A, HOXD9, METRN, ID3, RARA-AS1, JMJD8, WDR24, HOXD10, ACTB, PIEZO1, STUB1, UPK2, LINC02288, ACTG1, MIR4505, MIR3188,
BCL9L, ANTKMT, JUND, IRF2BPL, HOXA4, MIR4740, HOXA-AS3, HOXD11, SLC25A22, RARA, HOXA5, SOCS3, PIM3, FSCN2, RHBDL1, PANO1, SLC33A2, LAMA5-AS1, MIR3619, HOXD8, CCDC85B, GPT, FIBP, BCL3, CBX8,
MIR6821, POLR2E, HES1, HOXA6, BAHCC1, HOXA3, THOC6, MIR4648, HCFC1R1, MIR612, LINC01977, HOXA7, MIR21, CLDN6, EPHA2, RNASEH2A, RHOT2, HOXD12, MIR1469, SYNGR3, GFER, NOXO1, TNFRSF12A, HAGHL, CCDC78,
CCDC106, KLF16, FOSL1, GPX4, IL40, RECQL4, LRRC14, DDIT4-AS1, SLC34A3, ZBTB7B, CTSW, TUBB4B, LINC00963, ID1, ZNF598, NPW, ZNF581, CRIP1, CCDC57, ZNF580, RNU6-450P, DBN1, RNF224, HOXA10-AS, CYSRT1,
CRIP2, MIR196B, DDIT4, GPR137, PER1, CLDN9, MIR8085, TRIM7, LFNG, RN7SL219P, RNU7-1, MGAT4B, SQSTM1, TRIM41, MIR3193, MIR4638, C12orf57, RNF208, PTPN6, LENEP, TLCD1, MIR4316, TBL3, HOXD3, NEK8,
FASN, IRF2BP2, ARHGAP45, SCYL1, JSRP1, OAZ1, HOXD-AS2, RN7SL688P, TEDC1, BBC3, GADD45B, HSP90AB1, NR2F1-AS1, EFEMP2, CEND1, FLAD1, SNORD4B, HSPB1, CNN2, SNORD42A, NOL3, AGPAT2, SSBP4, IQCN, NHERF2,
CDT1, RNU6-2, RPS21, BICDL2, TMEM259, LINC01775, MIR4674, NALT1, MATCAP1, TRIM8, MIR181C, NR2F1, NOTCH1, MIR6883, VAMP2, SNORD4A, MIR181D, CIMIP2A, DBP, BTBD2, RNF151, HOXA-AS2, ZFP36L2, ARFRP1, HOXB9,
ZGPAT, TBC1D10C, HOXA9, TNFRSF1A, RN7SL236P, NR2F2-AS1, ZNF784, LRRC45, RNU6-1238P, DUS1L, CENPX, GRIN3B, TBC1D17, LINC01126, SNORA78, HEXIM1, TMC6, MIR4647, SNHG9, CCDC9, RPS2, RN7SL391P, PNKP, TOR4A, AKT1S1,
RAC3, NRARP, SNORD42B, TCEA2, GASAL1, SOX18, MIR4258, TNFRSF6B, HOXD13, STPG3, PDLIM7, HSF4, MIR1229, DIPK1B, CKS1B, MIR4758, MAFK, NDUFS8, SHC1, ARHGDIA, STPG3-AS1, LMNB2, ZBTB7A, CIC, NELFB,
SYNGR2, RPL23A, WDR90, SNORA64, RPL18, TMC8, DCXR, SPHK2, MIR3190, TMEM88, MILIP, MAFG, NR2F2, PLCD3, PRR7-AS1, RNU6-384P, MIR4750, CBX4, HIC1, LINC01962, TRIM47, SNORA10, LRRC25, NHERF1, MIR3615,
ACBD4, MIR7113, SKIDA1, MLLT10, P4HB, MIR6893, NDOR1, PEAK3, TMEM203, LTBP3, CYB5D1, CARNS1, RAB34, SLC35B2, U2AF2, RTN2, TONSL-AS1, ZNF775, PRR7, SERPINE1, PYCR1, LRRC24, RPS16, EXOC3L4, MIR4691,
RFNG, SNORD32A, ABCA7, SNORD33, CLCF1, TPRN, SUPT5H, SNORD34, SNORD35A, RPL13A, INF2, FERMT3, PTMA, TONSL, GPS1, MYADML2, KLF6, WBP2, PPM1N, PPP1CA, VPS28, LINC00677, TRAF4, RPS6KB2, HOXB-AS4,
RN7SL215P, FLNA, HOXA10, NOTUM, TNFAIP2, KIFC2, AP1S1, ZFTRAF1, MDS2, HOXA2, WDR18, EXOC3L1, REPIN1, ZNRD2-DT, ZNRD2, CFL1, TRADD, PPP1R16A, RPS6KB2-AS1, RPS11, FOXH1, MIR212, ISG15, SACK1E, BHLHE40-AS1,
MRPL12, E2F2, FBXL8, HES4, FAM89B, MIR132, EMD, PTPRCAP, NDUFB10, MIR3186, MED29, ERCC1, FAAP100, VASP, SAMD11, SNORD35B, HCN2, ERF, PAF1, REXO1, C8orf82, MIR6088, JADE2, PRR34, BHLHE40,
PPP1R9B, SNORD118, HOXC-AS1, HOXC-AS2, HOXC8, MIRLET7BHG, CDC42BPG, LTC4S, ACTN4, RNU6-9, ABHD17A, IER3-AS1, IER3, PRR34-AS1, FLOT1, HOXC9, MIR4653, SIRT7, MIR6786, MED16, E2F4, MIR4321, TFAP2A-AS1, MMP25, KDM6B,
MIR33B, MIR3189, PGS1, GRINA, MIR6777, VPS9D1-AS1, AGRN, TMEM107, TCIRG1, PLEKHH3, MIR1244-1, NPB, GATA3, GATA3-AS1, MIR200CHG, H4C2, SBNO2, PTOV1-AS2, NACC1, SPATA2L, BSG, STK11, ALYREF, NOXA1, EXD3,
IER5, HM13-AS1, NR1D1, AMH, C11orf68, MIR196A2, HOXC4, ANAPC11, EHBP1L1, ST6GALNAC4, DRAP1, ALDH3B1, H3C2, FOSB, MIR150, ANXA2R, ST6GALNAC6, ASPSCR1, RPL3L, SH2B3, MIR200C, RN7SL353P, FBXL18, TRMT1, KRT80,
HOXC6, SEMA3B-AS1, SEMA3B, GREP1, ARHGEF1, LINGO3, MUS81, HOXA11-AS, GLIS2, HEXIM2, SNORA17A, PIP5KL1, PCYT2, FLT3LG, MIR141, CA11, H2AC4, PHF23, LINC02874, LINC00592, FASTK, ANXA2, FSCN1, CORO1B, CTDSP1,
DPM2, CDK5, TMSB4X, HOXA11, SGCA, LINC01971, MIR126, SFXN3, PDZD7, HES7, SLC25A10, APRT, MIRLET7A3, ISYNA1, DVL2, SLC4A2, ZNF276, SNHG7, TMUB1, LIME1, MIR6827, HOXB-AS2, GABARAP, TFAP4, VPS9D1,
VGF, ENTPD8, SLC2A1-DT, H4C1, MAPK11, SLC2A1, MIR6782, MIR4749, CIAO3, TNS4, MIR6775, HOXC-AS3, LINC01273, MIR6813, CNTNAP1, BTBD19, ARL16, CD79A, ZNF865, MIR4763, HOXC10, PYGO2, DYNLT4, MIRLET7B, ZFPM1,
MOGS, BORCS6, MIR196A1, SNORA48, EIF4A1, RN7SL619P, HGS, H3C1, SSNA1, ANAPC2, WBP1, CCND1, LINC01730, MIR26B, AGAP3, DHRS3, SNORD10, RPL10, GIT1, SLC39A4, NR2F6, MIR4710, UBTF, BAD, MRPL53,
NACC2, RN7SL541P, SNORA67, PLXNB2, ZFP36L1, P2RY11, CD68, ANKRD13B, SMAD3, GSK3A, NOC2L, SNORD105B, MIR6872, UNC13D, ATN1, TM7SF2, DDA1, KLHL17, PTOV1-AS1, ITGA3, SNORD105, SREBF1, CDC42EP4, CCR10, TRMT112,
PRDX5, ABHD8, INO80B-WBP1, ENTPD2, INO80B, DMPK, PPAN, UCKL1, PPAN-P2RY11, INTS1, MIR4736, NDST1-AS1, TUBB, NDST1, HOXB7, ACAP3, PKMYT1, ABALON, UBC, PUSL1, MIR5188, SLC2A4RG, NFKBIE, OVCA2, PROCA1,
TFAP2A, MIR6727, UNC93B1, TMEM250, RNU6-993P, H2AC7, H4C5, PTOV1, H2BC7, PLK3, NAT9, TSC2, NFIC, TAS1R3, SLC38A12, DOK3, C19orf67, H3C4, SAMD1, CPTP, FCGRT, INTS11, ZNF512B, ZNHIT2, PLAU,
LZTS2, RN7SKP239, NTHL1, FBXL15, ELP5, HOXA1, CEBPB, SEPTIN1, PSD, MCRIP2, ATXN7L3, STX1A, LINC01629, GATD1, TNS3, CSNK1D, PLEKHN1, MPDU1, FIZ1, MIR10B, CDC34, GDF15, NPDC1, PERM1, PRRT2,
ANGPTL6, TTC31, METTL26, ASIC3, CTDNEP1, ALOXE3, CEBPB-AS1, H1-1, RGS19, FPGS, MIR4669, ELMO3, ESRRA, CCDC142, HOTAIRM1, SPACA4, MRPL24, TSKU, EGFL7, GLIS2-AS1, MDC1, SEPTIN9, LINC00184, MIR1199, EHD1,
OPRL1, PAGR1, LIF, AHNAK, LINC00899, MAZ, CPSF1, SCARNA12, OGFR, OGFR-AS1, MIR324, BEST2, MIR4284, MIR142, AP3D1, DOT1L, PRCD, MIR4673, LINC01970, MIR3960, UCKL1-AS1, SEMA4A, CDK9, HOXD4, CCDC88B,
IGFLR1, MIR6808, MISP3, CDC25B, CENPB, CD7, TYMP, MYH9, RIN1, CAMK2G, SNORD96A, MRGBP, BAIAP3, EVX2, NAGLU, PFN1, DMWD, FRMD8, ENO3, SIX5, CDKN2C, DLGAP1-AS2, EEF1G, CUEDC1, MARK4,
PPP1R37, GEMIN7, PRCC, GEMIN7-AS1, MIR6753, ZNF524, ISG20L2, PEDS1, SAPCD2, LINC01348, PSENEN, LIF-AS1, B3GNT9, OGFOD3, PEDS1-UBE2V1, HEXD, LINC01836, BCL2L1, METTL25B, LSMEM2, LBHD2, CIMAP1B, U2AF1L4, LMNA, MIR6747,
RN7SL499P, HOXB-AS3, CYC1, MIR7155, FAF1, GPR132, GZMM, DENND3, KCNK4, CATSPERZ, CABP4, MVP, NIBAN2, DUSP5, C20orf204, MAPK12, DLG4, GPR152, TSEN54, MSL1, SCO2, SENP3-EIF4A1, TSPOAP1, LAPTM5, FOS,
HMGA1, LSM4, PPP4C, PDGFA, CASKIN2, KAZALD1, DGAT1, MAF1, H2BC8, TGFBI, H4C4, IZUMO4, CD248, S100A5, ZNF771, FUT7, H2AC8, SNORD95, FSTL3, PTBP1, KRT7, MRPL49, MIR6797, MEX3A, ZNF296,
CBX2, MIR7114, HSD17B1, HEXD-IT1, RAD23A, ZNF48, SENP3, MOB3A, TMEM91, SCRT1, CBLC, TPGS1, FAU, FOXC1, S100A3, TBX6, ARMC7, RHBDF2, PDE4A, HOTAIR, LLGL2, PBXIP1, H2BC3, MIR6835, CHMP2A,
S100A4, TMEM105, LIN37, BMI1, POLD4, SNORA70, MIR6848, DM1-AS, SECTM1, MIR328, PPP1R13L, MIR6515, TMEM210, CALR, POLR1G, OSM, PDXK, TRIM65, ABCA2, ADSS1, LRRC26, INAFM1, MIR192, CDC37, IRF3,
COL9A3, ZMIZ1, BCL2L12, UBE2M, PLEKHJ1, MZF1-AS1, RTEL1-TNFRSF6B, DVL1, TSR3, GNPTG, MIR3621, RN7SL265P, TGFB1, MIR6807, BMF-AS1, PDXP, AHDC1, MIR194-2, ATXN1, ACADVL, MIR4420, MAP3K14-AS1, RN7SL385P, RNF126, AMOTL2,
EIF3G, ARHGEF17, H3C3, RTEL1, STMN3, PAQR4, PHPT1, ANKRD13D, TUBB3, BICDL3P, LGALS1, PTK6, LINC02908, HOXC11, GPS2, ZMIZ1-AS1, AP5S1, HOXC5, LBX2-AS1, LINC00887, TSPOAP1-AS1, CXCR5, LYL1, C8orf58, GPAA1,
LBX2, ITGB7, SF3A2, TRIM28, SH2D3C, MAMDC4, IL11, OCEL1, BRMS1, EEIG1, DLGAP1-AS1, IFRD2, SPEF1, WDR97, SCAMP4, TMEM190, RTKN, LINC01843, AJM1, PRMT1, SLC25A11, MAPKAPK3, CISH, ADAT3, RN7SL525P,
GADD45GIP1, LINC01220, ALDOA, MIR1915HG, S100A6, SLC25A45, RNF167, ABHD16B, SNAI3-AS1, TUBG2, MVD, H3C6, SHARPIN, HOXB2, FMNL1, UAP1L1, LASP1, PHB2, RAPGEF3, RNU5E-6P, MEF2C-AS2, FARSA, TUT1, TPD52L2, ZNF213-AS1,
SNORD3J, SNORD83B, MIR6789, EMG1, TWF2, MRPL34, MEF2D, DCST2, TNFSF13, DCST1, TMEM134, MRPL28, NES, PRR19, TK1, PCGF1, SOX15, MIR615, AFMID, SLC17A9, DDX41, DLX2, MIR1915, TLX2, CISD3,
ABHD11, DLX2-DT, NAA80, PGAP6, MIR6849, HYAL3, MIR6847, SLC29A1, TMEM184A, TMEM151B, SAMD10, HM13, KRT18, BABAM1, YPEL3, PRRC2B, EIF5A, SOX12, MINCR, MIR1234, SAMD14, SRMS, SNORD83A, BCKDK, FNDC11,
MMP25-AS1, RNA5SP440, PLXND1, CCM2, KRT8, ZNF503, HCG20, TLE5, CYBA, PTP4A2, MIR6726, CRABP2, DLL4, SLC16A5, ZNF503-AS2, HSF1, MICOS13, BOP1, ORAI3, HOXB-AS1, NTMT1, LTBP4, EXOSC4, MIR194-2HG, MC1R,
FOXCUT, B4GAT1, TRIP10, MIR5093, MIR1181, NEURL4, ENO1-AS1, TMEM238, HSD11B1L, PAM16, MIR5787, SCX, FARSA-AS1, IGFBP4, TKT, GPR108, MIR4745, ZIC1, WFIKKN1, ITPRIPL2, SLC38A2, DUSP1, SETD1A, ENO1, PPM1M,
RPS5, CRTC2, ZNF213, MIR4754, MAP3K14, RPL28, RN7SL600P, KLHDC7B, LKAAEAR1, CLDN7, SLC7A5, MIR6737, PAFAH1B3, LTBR, MNT, PPP1R27, HNRNPF, RN7SL473P, PDLIM2, GNG8, CCAR2, ZBTB45, LINC02205, ST3GAL2, VPS18,
PRPF6, NEK6, NFKB2, ZNF837, TACC3, KREMEN2, TMEM129, MIR4487, FAAP20, SLC39A13, MYEOV, MIR6791, TM4SF1-AS1, TM4SF1, SIPA1, USHBP1, MIR6728, ANKLE1, COMMD3-BMI1, SPAG7, GARIN5B, AUP1, MIR4726, MIR1227, HTRA2,
DLX1, S100A10, SUPT4H1, IER5L, TRAPPC3, MIR4690, CASTOR1, S100A2, RAI1, MAP7D1, LRCH4, MIR6784, ADAMTSL4-AS1, TMEM151A, SNORD43, RNU6-927P, HOTTIP, NBEAL2, TTYH3, GAPDH, VKORC1, VASN, GNAI2, YIF1A, RACK1,
SERTAD1, MIR589, TEKTIP1, CDKN2D, CCDC107, KRI1, MYL11, COMMD3, H2AX, FBXO24, MIR5088, COASY, DQX1, JUP, NUAK2, TPCN1, DRC10, ADRM1, MIR7112, GSN-AS1, NCOR2, ANO8, MIR7108, LINC02870, GTPBP3,
DUSP4, MIR4292, FBXL19, FBXL19-AS1, SMIM29, SKI, SLC11A1, ANKMY1, CYB561, HMG20B, DCST1-AS1, ABCB8, NRSN2, MTA2, NOP53, ZNF696, FOSL2, CYGB, BEST4, LINC01303, MCRIP1, DPH1, DEAF1, NRSN2-AS1, KCNN4,
SNHG15, TBC1D10B, CUEDC2, TIGD5, SPATA20, PLEKHG6, MIR5189, HDAC10, KAT8, BMF, RN7SL752P, DEPP1, RPL3, PTGIR, MIR6864, RNF44, TRNP1, MSRB1, LINC02166, SMG9, MIR92B, CREB3L4, RARG, DAND5, SPATA32,
NOL12, NUDT8, SLC52A2, ID2-AS1, MIR6738, SLC1A5, TRIB3, JUN, MCL1, NAPRT, CAPN10-DT, KMT2B, MIR6865, CAPN10, GALK1, GRK2, HOXA13, MAN1B1-DT, H1-3, TPM1-AS, EEF1D, CATSPERQ, MFSD12, ID2, MAN1B1,
CHD3, MIF4GD, DNAJB12, AP4M1, ZIC4-AS1, ATG9B, PIH1D1, MIR6805, KRT7-AS, AURKB, JUN-DT, FGF22, SLC39A1, SNORA9, BCOR, MCM7, GJD3, GAMT, MIR425, MIR6751, PLA2G15, SLCO4A1, TBX3, RN7SL356P, MTX1,
MXRA8, ALDH16A1, NDUFAF3, HSPB6, ZMYND19, NAA38, USP3, TLR9, EDF1, DAZAP1, THBS3, SNORA31, PROSER3, MUC1, PHF19, MIR191, PIM1, TRIB1, YBX2, KCNK7, ADAM15, CNIH2, CYBC1, MIR5695, C9orf50,
MYADM, RNPEPL1, MIR939, H3C11, POLRMT, SAP25, CYTH2, MIR9-2HG, RNU6-304P, CD63, PCNX3, MAP3K11, SYCE2, MIR106B, H1-5, AMPD3, PKM, MRPL43, TBC1D24, MIR93, H4C13, FURIN, SNAI3, MIR25, ODAD1,
CDK6, TLE3, TOB1, NR4A1, NME4, TWNK, ZNF526, ZIC4, MYMX, WDR6, DEDD2, TMEM72-AS1, ARRDC1, C1orf35, GID8, SNORA80C, FES, EMP3, NCAPH2, LINC02280, DIDO1, SNHG16, SPAG6, SCAF1, CPNE7,
ACAP1, CCDC12, TRABD2A, ADM, PCOLCE, RASSF4, RHBDF1, TOB1-AS1, SH2D3A, MPG, SCNN1A, SLC48A1, PUS1, YWHAG, TBX10, NAB2, DENND4B, OST4, GRAMD1A, LMF2, TMSB10, ATP6V0C, MEIS2, DALRD3, NTN3,
ZNF487, PRSS53, JMJD6, METTL23, KRT86, ZNF672, E2F1, EMILIN1, SIT1, TLE2, ATF4, MROH6, TPT1-AS1, TPT1, NAT16, PCOLCE-AS1, EMC9, MIR9-2, H2AC16, ROM1, SPACDR, SNORD1C, C19orf25, RNF225, IL32,
ICAM1, MIR3620, RDH5, HMBS, CDHR2, VEZF1, MIR647, NEMP1, EML3, ANKRD33B, LINC01993, C2CD2L, MRPL38, ULK1, COPS6, NECAB3, SH3BP2, RN7SL22P, MLLT6, MGAT1, CATSPERH, RRAS, NHSL3, VPS51, GP1BA,
RNU6-456P, FTL, CDC42EP1, RHOV, HNRNPL, H2BC12, FTH1, FBXL6, CHTF18, H2AC12, RPUSD1, SCN1B, MXD3, TPM1, MSLN, BCAR1, ABHD14A-ACY1, CSRNP1, MIR29B1, RNF166, CTU2, SLC25A39, MIR3143, MIR7703, IL17C,
NOS3, ATOH8, PCBP4, TRMT61A

Transcription factor: TCF12 (transcription factor 12)
